# positive regulation of cytoplasmic stress granule assembly

Organism: Sus scrofa
Source: Gene Ontology annotations
Aspect: biological process
Evidence codes: IEA electronic annotation

Any process that starts or increases the rate, frequency or extent of cytoplasmic stress granule assembly, the aggregation, arrangement and bonding together of proteins and RNA molecules to form a cytoplasmic stress granule.

Genes annotated directly (1):
- CAPRIN1 (cell cycle associated protein 1): involved in, IEA

Identifier: GO:0062029
Parent terms: is a regulation of cytoplasmic stress granule assembly; is a positive regulation of organelle assembly
Regulates: positively regulates cytoplasmic stress granule assembly
